# Chromosome 8 monosomy 8p23 1

Organism: Homo sapiens
Source: Enrichr library Rare Diseases AutoRIF Gene Lists
Set type: genes associated with a disease
Resource: https://amp.pharm.mssm.edu/geneshot/

Genes (10):
- TNFRSF10B (TNF receptor superfamily member 10b)
- TNF (tumor necrosis factor)
- GATA4 (GATA binding protein 4)
- NEIL2 (nei like DNA glycosylase 2)
- MBP (myelin basic protein)
- TNFRSF10A (TNF receptor superfamily member 10a)
- SOX7 (SRY-box transcription factor 7)
- PTER (phosphotriesterase related)
- XKR6 (XK related 6)
- CDKN2A (cyclin dependent kinase inhibitor 2A)
